Organism: Homo sapiens
Source: Gene Ontology annotations
Aspect: molecular function
Evidence codes: EXP inferred from experiment; IBA biological aspect of ancestor; IDA direct assay; IEA electronic annotation; IGI genetic interaction; IMP mutant phenotype; ISS sequence or structural similarity; NAS non-traceable author statement; TAS traceable author statement

Genes annotated directly (28):
- YBEY (ybeY metalloendoribonuclease): enables, IDA PMID:28153719
- AGO3 (argonaute RISC catalytic component 3): enables, IMP PMID:29040713; IBA
- SLFN13 (schlafen family member 13): enables, IDA PMID:29563550
- RNASEL (ribonuclease L): enables, NAS PMID:7514601
- FASTKD5 (FASTK mitochondrial RNA regulator 5): enables, IDA PMID:40637235
- MBLAC1 (metallo-beta-lactamase domain containing 1): enables, IMP PMID:30507380
- INTS11 (integrator complex subunit 11): enables, IMP PMID:16239144; IDA PMID:32697989; IDA PMID:33243860; IDA PMID:33548203; 6 more
- ANKZF1 (ankyrin repeat and zinc finger peptidyl tRNA hydrolase 1): enables, IDA (has input Peptidyl-tRNA; has output tRNA precursor; has input protein) PMID:30244831; IDA (has input Peptidyl-tRNA; has output tRNA precursor; has input protein) PMID:31011209; TAS
- PIWIL1 (piwi like RNA-mediated gene silencing 1): enables, ISS; IBA; IEA
- CPSF3 (cleavage and polyadenylation specific factor 3): enables, IMP PMID:30507380; ISS; IBA; IEA
- LACTB2 (lactamase beta 2): enables, IDA PMID:26826708; IBA
- PPP1R8 (protein phosphatase 1 regulatory subunit 8): enables, IDA PMID:10432294; IDA PMID:9153239
- DROSHA (drosha ribonuclease III): enables, IEA
- ANG (angiogenin): enables, TAS
- NOB1 (NIN1 (RPN12) binding protein 1 homolog): enables, EXP PMID:23439679; EXP PMID:23482395; IEA; IBA
- DICER1 (dicer 1, ribonuclease III): enables, IMP PMID:18325616; IMP (has input RNAcentral:URS000075C8FA_9606; part of siRNA processing) PMID:19701182; TAS PMID:19820710; IDA PMID:25549615
- SLFN14 (schlafen family member 14): enables, IDA PMID:25996083; IBA; IEA
- PIWIL2 (piwi like RNA-mediated gene silencing 2): enables, ISS; IBA; IEA
- AGO2 (argonaute RISC catalytic component 2): enables, IDA PMID:18178619; TAS; IBA; IEA
- SND1 (staphylococcal nuclease and tudor domain containing 1): enables, IDA PMID:28546213; IBA
- ZC3H12A (zinc finger CCCH-type containing 12A): enables, ISS; IBA; IEA
- SMG6 (SMG6 nonsense mediated mRNA decay factor): enables, IMP PMID:18974281; IDA PMID:19060897; TAS
- ERN1 (endoplasmic reticulum to nucleus signaling 1): enables, IDA PMID:11779465; IDA (has input XBP1; part of cellular response to unfolded protein) PMID:19328063; IDA (part of mRNA splicing, via endonucleolytic cleavage and ligation; part of endoplasmic reticulum unfolded protein response; has input XBP1) PMID:20625543; IDA (has input XBP1; part of mRNA splicing, via endonucleolytic cleavage and ligation) PMID:21317875; 4 more
- ELAC2 (elaC ribonuclease Z 2): enables, TAS
- RNASEK (ribonuclease K): enables, IDA PMID:17881363; IEA
- ENDOU: enables, IDA PMID:18936097; IGI with FB:FBgn0030251 PMID:37803019; IEA; IBA
- TSNAX (translin associated factor X): enables, IDA PMID:21552258; IBA
- ERN2 (endoplasmic reticulum to nucleus signaling 2): enables, IEA; IBA

Genes annotated directly: enables, IBA (15):
- RNASET2 (ribonuclease T2)
- KHNYN (KH and NYN domain containing)
- ZC3H12D (zinc finger CCCH-type containing 12D)
- EXOG
- ZC3H12B (zinc finger CCCH-type containing 12B)
- NYNRIN (NYN domain and retroviral integrase containing)
- AGO4 (argonaute RISC component 4)
- LAS1L (LAS1 like ribosome biogenesis factor)
- ENDOG
- PIWIL4 (piwi like RNA-mediated gene silencing 4)
- PIWIL3 (piwi like RNA-mediated gene silencing 3)
- RCL1 (RNA terminal phosphate cyclase like 1)
- STK31 (serine/threonine kinase 31)
- ZC3H12C (zinc finger CCCH-type containing 12C)
- SWT1 (SWT1 RNA endoribonuclease homolog)

Shown not to apply (2):
- AGO1 (argonaute RISC component 1): enables, IDA PMID:23809764
- PIWIL4 : enables, ISS

Complexes and other annotated entities (3):
- C3PO endoribonuclease complex: enables, IDA PMID:21552258
- Lyric-SND1 RNA regulator complex: enables, IDA PMID:40775338
- RISC-loading complex, PRKRA variant: enables, IDA PMID:23661684

Further genes annotated to more specific terms (46):
TSEN2, ENDOV, POP7, RPP21, RPP14, A0AAQ5BHU3, RNASEH1, POP1, Homo sapiens (human) HSALNT0375533, ERVK-19, Homo sapiens (human) ncRNA, HERVK_113, NUDT16, EXO1, APEX1, ERVK-25, RPP40, POP4, ERVK-9, RIDA, RNASE4, PLD6, ERVK-10, ERVK-18, Homo sapiens (human) ribonuclease P RNA component H1,
ELAC1, RMRP, RPP30, ERVK-8, RPPH1, ERVK-6, RNASE2, NUDT12, RNASE8, POP5, RNASE1, ERVK-11, TSEN34, PRORP, RPP38, FEN1, RNASEH2A, RPP25, Homo sapiens (human) HSALNT0375532, DBR1, ERVK-7

GO term: RNA endonuclease activity
Catalysis of the cleavage of ester linkages within ribonucleic acid by creating internal breaks.
Identifier: GO:0004521
Synonyms: endoribonuclease activity
Parent terms: is a endonuclease activity; is a RNA nuclease activity
Child terms with annotated genes: ribonuclease MRP activity (2); tRNA-intron lyase activity (2); ribonuclease A activity (4); RNA endonuclease activity producing 5'-phosphomonoesters, hydrolytic mechanism (45); RNA endonuclease activity producing 3'-phosphomonoesters, hydrolytic mechanism (1); ribonuclease T2 activity (1)
